MP_DILATED_FOURTH_VENTRICLE
Mus musculus, MSigDB 2026.2.Mm, Mammalian Phenotype Ontology

the luminal space of the fourth ventricle is increased in volume or area, usually with an increase in contained fluid, in the irregularly shaped cavity in the rhombencephalon, between the medulla oblongata, the pons, and the isthmus in front, and the cerebellum behind; it is continuous with the central canal of the cord below and with the cerebral aqueduct above, and through its lateral and median apertures it communicates with the subarachnoid space

Exact source: MP:0000829

Members (8):
- Tmem67 (transmembrane protein 67)
- Gdf7 (growth differentiation factor 7)
- Nek1 (NIMA (never in mitosis gene a)-related expressed kinase 1)
- Col18a1 (collagen, type XVIII, alpha 1)
- Opa1 (OPA1, mitochondrial dynamin like GTPase)
- Msx1 (msh homeobox 1)
- Zfp423 (zinc finger protein 423)
- Rb1 (RB transcriptional corepressor 1)
